Organism: Homo sapiens
Source: Harmonizome dataset WikiPathways Pathways 2024
Set type: pathway
Association: protein-pathway associations from curated pathways
Measurement: association by literature curation

Genes (44):
- ACE (angiotensin I converting enzyme)
- AGT (angiotensinogen)
- AGTR1 (angiotensin II receptor type 1)
- AGTR2 (angiotensin II receptor type 2)
- ATF1 (activating transcription factor 1)
- ATF2 (activating transcription factor 2)
- ATF4 (activating transcription factor 4)
- ATF6B (activating transcription factor 6 beta)
- CALM1 (calmodulin 1)
- CALM2 (calmodulin 2)
- CALM3 (calmodulin 3)
- CALML3 (calmodulin like 3)
- CALML4 (calmodulin like 4)
- CALML5 (calmodulin like 5)
- CALML6 (calmodulin like 6)
- CAMK1 (calcium/calmodulin dependent protein kinase I)
- CAMK1D (calcium/calmodulin dependent protein kinase ID)
- CAMK1G (calcium/calmodulin dependent protein kinase IG)
- CAMK2A (calcium/calmodulin dependent protein kinase II alpha)
- CAMK2B (calcium/calmodulin dependent protein kinase II beta)
- CAMK2D (calcium/calmodulin dependent protein kinase II delta)
- CAMK2G (calcium/calmodulin dependent protein kinase II gamma)
- CAMK4 (calcium/calmodulin dependent protein kinase IV)
- CMA1 (chymase 1)
- CREB1 (cAMP responsive element binding protein 1)
- CREB3 (cAMP responsive element binding protein 3)
- CREB3L1 (cAMP responsive element binding protein 3 like 1)
- CREB3L2 (cAMP responsive element binding protein 3 like 2)
- CREB3L3 (cAMP responsive element binding protein 3 like 3)
- CREB3L4 (cAMP responsive element binding protein 3 like 4)
- CREB5 (cAMP responsive element binding protein 5)
- CTSG (cathepsin G)
- CYP11A1 (cytochrome P450 family 11 subfamily A member 1)
- CYP11B2 (cytochrome P450 family 11 subfamily B member 2)
- CYP21A2 (cytochrome P450 family 21 subfamily A member 2)
- GNAQ (G protein subunit alpha q)
- HSD3B1 (hydroxy-delta-5-steroid dehydrogenase, 3 beta- and steroid delta-isomerase 1)
- HSD3B2 (hydroxy-delta-5-steroid dehydrogenase, 3 beta- and steroid delta-isomerase 2)
- ITPR1 (inositol 1,4,5-trisphosphate receptor type 1)
- ITPR2 (inositol 1,4,5-trisphosphate receptor type 2)
- ITPR3 (inositol 1,4,5-trisphosphate receptor type 3)
- PLCB2 (phospholipase C beta 2)
- REN (renin)
- STAR (steroidogenic acute regulatory protein)

Gene set: Renin angiotensin aldosterone system RAAS
Link: https://www.wikipathways.org/pathways/WP4756.html
